Organism: Homo sapiens
Source: Enrichr library Jensen COMPARTMENTS
Set type: proteins located in a subcellular compartment
Resource: http://compartments.jensenlab.org/

Genes (15):
- CDK5RAP2 (CDK5 regulatory subunit associated protein 2)
- CLASP1 (cytoplasmic linker associated protein 1)
- CLASP2 (cytoplasmic linker associated protein 2)
- CLIP1 (CAP-Gly domain containing linker protein 1)
- DCTN1 (dynactin subunit 1)
- DST (dystonin)
- KIF18B (kinesin family member 18B)
- KIF2C (kinesin family member 2C)
- KNSTRN (kinetochore localized astrin (SPAG5) binding protein)
- MAPRE1 (microtubule associated protein RP/EB family member 1)
- MAPRE2 (microtubule associated protein RP/EB family member 2)
- MAPRE3 (microtubule associated protein RP/EB family member 3)
- MYO5A (myosin VA)
- NCKAP5L (NCK associated protein 5 like)
- SPAG5 (sperm associated antigen 5)

Gene list: Microtubule plus-end
